Organism: Macaca mulatta
Source: Gene Ontology annotations
Aspect: biological process
Evidence codes: IBA biological aspect of ancestor; IEA electronic annotation; ISS sequence or structural similarity

Genes annotated directly (1):
- SULF1 (sulfatase 1): involved in, ISS; IEA

Genes annotated directly: involved in, IBA (7):
DLX2 DLX4 DLX5 DLX6 DLX1 UCMA DLX3

Genes annotated directly: involved in, IEA (11):
COL1A1, DEAF1, EDNRA, HAND2, HOXA2, NOG, PCSK5, RBP4, SULF2, WNT11, WNT5A

Further genes annotated to more specific terms (29):
- FGFR2 (fibroblast growth factor receptor 2)
- HOXD11 (homeobox D11)
- COL2A1 (collagen type II alpha 1 chain)
- TGFBR2 (transforming growth factor beta receptor 2)
- HOXC4 (homeobox C4)
- HOXA3 (homeobox A3)
- OSR1 (odd-skipped related transcription factor 1)
- EIF4A3 (eukaryotic translation initiation factor 4A3)
- MEGF8 (multiple EGF like domains 8)
- DYNC2I1 (dynein 2 intermediate chain 1)
- HOXB4 (homeobox B4)
- HOXD3 (homeobox D3)
- DSCAML1 (DS cell adhesion molecule like 1)
- HOXA1 (homeobox A1)
- NIPBL (NIPBL cohesin loading factor)
- IRX5 (iroquois homeobox 5)
- HOXD9 (homeobox D9)
- HOXC9 (homeobox C9)
- CTNNB1 (catenin beta 1)
- HOXC11 (homeobox C11)
- A0A5F8A5A0
- SOX11 (SRY-box transcription factor 11)
- PDGFRA (platelet derived growth factor receptor alpha)
- HOXB9 (homeobox B9)
- HOXA11 (homeobox A11)
- HOXA4 (homeobox A4)
- MTHFD1L (methylenetetrahydrofolate dehydrogenase (NADP+ dependent) 1 like)
- A0A1D5QN46
- LHX1 (LIM homeobox 1)

GO term: embryonic skeletal system development
The process, occurring during the embryonic phase, whose specific outcome is the progression of the skeleton over time, from its formation to the mature structure.
Identifier: GO:0048706
Synonyms: embryonic skeletal development
Parent terms: is a skeletal system development; part of chordate embryonic development
Child terms with annotated genes: embryonic skeletal system morphogenesis (30); embryonic skeletal joint development (7)
